Organism: Mus musculus
Source: Mouse Genome Informatics, Mammalian Phenotype annotations of single-gene genotypes

Genes whose perturbation gives this phenotype (2):
- Pofut1 (protein O-fucosyltransferase 1): Pofut1<cax>/Pofut1<cax> PMID:19161597
- Lasp1 (LIM and SH3 protein 1): Lasp1<Tg(Col1a1-lacZ)1Ngma>/Lasp1<Tg(Col1a1-lacZ)1Ngma> PMID:19378260

Phenotype: absent vertebral spinous process
missing the dorsal projection of the vertebral arch that projects backward and downward from the junction of the laminae, and serves for the attachment of muscles and ligaments
Identifier: MP:0004606
Synonyms: absent vertebral spine
Parent terms: is a abnormal vertebral spinous process morphology
